Organism: Mus musculus
Source: MSigDB 2026.2.Mm, Mammalian Phenotype Ontology

Members (38):
Acer1, Aldh3a2, Card14, Cdkn1b, Chuk, Cst6, Ctsl, Cyld, Fermt1, Grhl3, Ift27, Il17c, Irf6, Itgb3, Itih5, Kdf1, Klf10, Krt2, Krt9, Lgals7, Lrig1, Paqr3, Pkp1, Pkp3, Ppard,
Ppp1r13l, Rassf9, Relb, Sgpp1, Sharpin, Shh, Slc27a4, Slc35e1, Slurp1, Slurp2, Tincr, Tnf, Trp63

Gene list: MP_ABNORMAL_KERATINOCYTE_PROLIFERATION
anomaly in the ability of keratinocytes to undergo expansion by cell division
Exact source: MP:0009582
